Compounds and their targets, Probes & Drugs
Organism: Homo sapiens
Each line gives the genes, then the name.

FFAR2 (allosteric modulator; biochemical pActivity 6.12; cellular pActivity 6.38) -> AMG7703
FFAR2 (antagonist; biochemical pActivity 6.5; cellular pActivity 6.82) -> CATPB
FFAR2 (antagonist; biochemical pActivity 8.05; cellular pActivity 7.69; drug target) -> GLPG-0974
FFAR2 (antagonist; biochemical pActivity 8.41; cellular pActivity 8.4) -> TUG-2304
FFAR2 (cellular pActivity 4.0) -> PD217094
FFAR2 (cellular pActivity 5.28) -> PD218045
FFAR2 (cellular pActivity 6.69) -> TUG-1375
FFAR3 (agonist; biochemical pActivity 4.55); FFAR2 (agonist) -> ISOBUTYRIC ACID
FFAR3 (agonist; biochemical pActivity 5.4); FFAR2 (agonist) -> N-Valeric Acid
FFAR3 (agonist; biochemical pActivity 5.65; cellular pActivity 6.27) -> FHQC
FFAR3 (agonist; cellular pActivity 4.65); FFAR2 (agonist) -> PD051055
FFAR3 (biochemical pActivity 4.52) -> PD124022
FFAR3 (biochemical pActivity 6.11; cellular pActivity 6.13) -> AR 420626
FFAR4 (agonist; biochemical pActivity 5.92; cellular pActivity 5.77); FFAR1 (cellular pActivity 4.86) -> NCG21
FFAR4 (agonist; biochemical pActivity 6.33; cellular pActivity 6.91); FFAR1 (cellular pActivity 4.38) -> TUG-891
FFAR4 (agonist; biochemical pActivity 6.63; cellular pActivity 6.89) -> TUG-1197
FFAR4 (biochemical pActivity 4.36); FFAR1 (agonist; biochemical pActivity 8.05; cellular pActivity 7.85) -> TUG-905
FFAR4 (biochemical pActivity 5.2; cellular pActivity 5.2); FFAR1 (agonist; biochemical pActivity 7.72; cellular pActivity 7.78) -> TUG-469
FFAR4 (biochemical pActivity 7.08; cellular pActivity 6.52) -> PD128212
FFAR4 (cellular pActivity 5.27); FFAR1 (cellular pActivity 5.09) -> DC260126
FFAR4 (cellular pActivity 5.5) -> PD241434
FFAR4 (cellular pActivity 5.52); GPR139 (cellular pActivity 7.37) -> TC-O 9311
FFAR4 (cellular pActivity 5.7) -> PD241519
FFAR4 (cellular pActivity 5.76) -> PD150654
FFAR4 (cellular pActivity 5.77); FFAR1 (cellular pActivity 4.68) -> PD214641
FFAR4 (cellular pActivity 5.9) -> PD241576
FFAR4 (cellular pActivity 6.46) -> AH 7614
FFAR4 (cellular pActivity 6.5) -> PD241453
FFAR4 (partial agonist; biochemical pActivity 5.01) -> grifolic acid methyl ether
FFP (biochemical pActivity 4.0) -> HEXOPRENALINE
FFP (biochemical pActivity 4.0) -> γ-D-Glutamylglycine
FFP (biochemical pActivity 4.0); LMNA (biochemical pActivity 5.0) -> GESTODENE
FFP (biochemical pActivity 4.05) -> INDORENATE
FFP (biochemical pActivity 4.05) -> glutamic acid
FFP (biochemical pActivity 4.05) -> L-695,845
FFP (biochemical pActivity 4.05) -> WAY-347310
FFP (biochemical pActivity 4.05) -> WAY-645792
FFP (biochemical pActivity 4.05) -> Dexisometheptene mucate
FFP (biochemical pActivity 4.05); ALDH1A1 (biochemical pActivity 4.55) -> PD226415
FFP (biochemical pActivity 4.05); CYP19A1 (biochemical pActivity 6.76); TGR (biochemical pActivity 4.4) -> BAS 11404034
